# PD227479

Organism: Homo sapiens
Source: Probes & Drugs

Targets (17):
- POS-1: biochemical pActivity 4.13
- IAP: biochemical pActivity 4.31
- MEX-5: biochemical pActivity 4.76
- PTPN11 (protein tyrosine phosphatase non-receptor type 11): biochemical pActivity 5.95
- FFP: biochemical pActivity 4.35
- POLB (DNA polymerase beta): biochemical pActivity 5.1
- ERVW-4 (endogenous retrovirus group W member 4): biochemical pActivity 4.75
- KMT2A (lysine methyltransferase 2A): biochemical pActivity 4.85
- TGR: biochemical pActivity 4.8
- MEN1 (menin 1): biochemical pActivity 4.85
- PHKA2 (phosphorylase kinase regulatory subunit alpha 2): biochemical pActivity 5.75
- ALPL (alkaline phosphatase, biomineralization associated): biochemical pActivity 4.32
- L3MBTL1 (L3MBTL histone methyl-lysine binding protein 1): biochemical pActivity 4.75
- GAA (alpha glucosidase): biochemical pActivity 4.55
- RORC (RAR related orphan receptor C): biochemical pActivity 5.22
- NPC1 (NPC intracellular cholesterol transporter 1): biochemical pActivity 5.25
- ALPG (alkaline phosphatase, germ cell): biochemical pActivity 4.34
